Organism: Homo sapiens
Source: Enrichr library DisGeNET
Set type: genes associated with a disease
Resource: https://www.disgenet.org

Genes (30):
- ACTA1 (actin alpha 1, skeletal muscle)
- CHAT (choline O-acetyltransferase)
- COQ2 (coenzyme Q2, polyprenyltransferase)
- DMD (dystrophin)
- IGHMBP2 (immunoglobulin mu DNA binding protein 2)
- LTBP4 (latent transforming growth factor beta binding protein 4)
- PCNA (proliferating cell nuclear antigen)
- PEX1 (peroxisomal biogenesis factor 1)
- PEX10 (peroxisomal biogenesis factor 10)
- PEX11B (peroxisomal biogenesis factor 11 beta)
- PEX12 (peroxisomal biogenesis factor 12)
- PEX13 (peroxisomal biogenesis factor 13)
- PEX14 (peroxisomal biogenesis factor 14)
- PEX16 (peroxisomal biogenesis factor 16)
- PEX19 (peroxisomal biogenesis factor 19)
- PEX2 (peroxisomal biogenesis factor 2)
- PEX26 (peroxisomal biogenesis factor 26)
- PEX3 (peroxisomal biogenesis factor 3)
- PEX5 (peroxisomal biogenesis factor 5)
- PEX6 (peroxisomal biogenesis factor 6)
- POLG (DNA polymerase gamma, catalytic subunit)
- POLG2 (DNA polymerase gamma 2, accessory subunit)
- PRPS1 (phosphoribosyl pyrophosphate synthetase 1)
- PUS1 (pseudouridine synthase 1)
- SIL1 (SIL1 nucleotide exchange factor)
- TNNT1 (troponin T1, slow skeletal type)
- TPI1 (triosephosphate isomerase 1)
- TWNK (twinkle mtDNA helicase)
- VAPB (VAMP associated protein B and C)
- YARS2 (tyrosyl-tRNA synthetase 2)

Gene set: Progressive muscle weakness
